Organism: Rattus norvegicus
Source: Gene Ontology annotations
Aspect: biological process
Evidence codes: IEA electronic annotation; ISO sequence orthology

Genes annotated directly (1):
- Cldn3 (claudin 3): involved in, IEA; ISO

GO term: negative regulation of phosphate transmembrane transport
Any process that stops, prevents, or reduces the frequency, rate or extent of phosphate transmembrane transport.
Identifier: GO:2000186
Synonyms: negative regulation of phosphate membrane transport
Parent terms: is a negative regulation of transmembrane transport; is a regulation of phosphate transmembrane transport
Regulates: negatively regulates phosphate ion transmembrane transport
